Signature: Breast_Andre09_71genes
Species: Homo sapiens
Database: GeneSigDB
Description: Table 2: Genes overexpressed (more than two-times) in breast cancer compared with benign lesions *Malignant compared with benign lesions.
Tissue: Breast
Study organism: Human
Platform: Custom cDNA Array
Source paper: PMID 19249242, Table21

Genes (68):
AL928654.7 ANLN ASPM ASPN ATAD2 BCAS1 BMPR1B BST2 BUB1 CCDC167 CCNA2 CCNB1 CCNE2 CDK1 CDKN3 CEACAM5 CENPE CENPF CENPU CFB CKS1B CKS2 CTHRC1 CXCL9 DLGAP5
FN1 GINS1 GPRC5A H2BC12 H4C15 IFI27 IFI44L IFIT1 IFITM1 ISG15 KIF14 KIF18A KIF20A KIF23 KIF4A MKI67 MND1 NAT1 NCAPG NDC80 NDUFAF6 NEK2 NELL2 NET1 NPNT
NUF2 NUSAP1 NVL PRC1 PTTG1 REPS2 RRP15 S100P SCD SGO1 SPC25 STMN1 SULF1 TOP2A TPX2 TUFT1 UBE2C UBE2T
